GO term: regulation of CD4-positive, CD25-positive, alpha-beta regulatory T cell differentiation
Species: Macaca mulatta
Database: Gene Ontology annotations
Description: Any process that modulates the frequency, rate or extent of differentiation of CD4-positive, CD25-positive, alpha-beta regulatory T cells.
Identifier: GO:0032829
Synonyms: regulation of CD4-positive, CD25-positive, alpha-beta regulatory T lymphocyte differentiation; regulation of CD4-positive, CD25-positive, alpha-beta regulatory T-cell differentiation; regulation of CD4-positive, CD25-positive, alpha-beta regulatory T-lymphocyte differentiation
Parent terms: is a regulation of CD4-positive, alpha-beta T cell differentiation; is a regulation of regulatory T cell differentiation
Regulates: regulates CD4-positive, CD25-positive, alpha-beta regulatory T cell differentiation
Child terms with annotated genes: positive regulation of CD4-positive, CD25-positive, alpha-beta regulatory T cell differentiation (2)
Aspect: biological process
Evidence codes: IEA electronic annotation

Genes annotated directly (1):
- KCNK18 (potassium two pore domain channel subfamily K member 18): involved in, IEA

Further genes annotated to more specific terms (2):
- KLHL25 (kelch like family member 25)
- MAMU-DRA (major histocompatibility complex, class II, DR alpha)
